Disease: mastitis
Species: Caenorhabditis elegans
Database: Alliance of Genome Resources disease annotations
Description: A breast disease characterized by painful infection of the breast tissue.
Identifier: DOID:10690
Synonyms: breast inflammation; inflammatory breast disease; inflammatory disease of breast
Parent terms: is a breast disease; is a Puerperal Disorders
Evidence codes: IEA electronic annotation

Associated genes (1):
- tol-1 (TIR domain-containing protein): marker via orthology, IEA based on Tlr4 (Rno)
